GO term: wound healing, spreading of epidermal cells
Species: Canis lupus familiaris
Database: Gene Ontology annotations
Description: The migration of an epidermal cell along or through a wound gap that contributes to the reestablishment of a continuous epidermis.
Identifier: GO:0035313
Parent terms: is a wound healing, spreading of cells
Aspect: biological process
Evidence codes: IBA biological aspect of ancestor; IEA electronic annotation

Genes annotated directly (5):
- HBEGF (heparin binding EGF like growth factor): involved in, IEA
- ARHGAP24 (Rho GTPase activating protein 24): involved in, IBA; IEA
- ITGA5 (integrin subunit alpha 5): involved in, IEA
- LRG1 (leucine rich alpha-2-glycoprotein 1): involved in, IBA
- PLET1 (placenta expressed transcript 1): involved in, IBA; IEA
